# OFF Unipolar brush cell, Cerebellum

Organism: Mus musculus
Source: CellMarker 2.0
Tissue: Cerebellum
Condition: normal

Marker genes (2):
- Calb2 (calbindin 2): experiment (PMID 34616064)
- Plcb1 (phospholipase C, beta 1): experiment (PMID 34616064)

Papers: A transcriptomic atlas of mouse cerebellar cortex comprehensively defines cell types. Nature 2021 (PMID 34616064)
